Organism: Mus musculus
Source: miEAA, GO Annotations indirect mature

microRNAs (2):
mmu-miR-17-5p, mmu-miR-301b-3p

microRNA set: protein adenylylation (GO:0018117)
